Relations of Homo sapiens KAT6B in MSigDB transcription factor motif sets, through Pathway Commons

KAT6B has its expression controlled by ATP12A; FOXI1; LHX3; MEF2A; PRRX2; TEF; VSX1.